SNAPC3 (Homo sapiens): relations recorded in curated interaction databases

SNAPC3 interacts with ANKRD36B (BioGRID) [PMID 33961781]; CEP57L1 (IntAct/BioGRID) [PMID 25416956]; ENO1 (IntAct/BioGRID) [PMID 23414517]; GRB2 (IntAct) [PMID 17474147]; HSD17B14 (IntAct/BioGRID) [PMID 25416956, 31515488]; HSPB1 (IntAct) [PMID 32814053]; KATNBL1 (IntAct/BioGRID) [PMID 32296183]; KIF1B (IntAct) [PMID 32814053]; MAX (BIND) [PMID 12808131]; MYC (BIND) [PMID 12808131]; NFKBID (IntAct/BioGRID) [PMID 32296183]; NFKBIL1 (BioGRID) [PMID 33961781]; PIP5K1A (BioGRID) [PMID 33961781]; PRKN (BioGRID) [PMID 35256949]; PSME3 (IntAct/BioGRID) [PMID 26186194, 28514442, 33961781]; RB1 (BIND/BioGRID/HPRD) [PMID 11094070]; RNF11 (IntAct) [PMID 32814053]; S100P (BioGRID) [PMID 33961781]; SNAPC1 (BIND/IntAct/BioGRID/HPRD) [PMID 9003788, 11056176, 26186194, 28514442, 32296183, 33961781]; SNAPC2 (BioGRID) [PMID 8524284]; SNAPC4 (BioGRID) [PMID 33961781]; SNRNP35 (IntAct/BioGRID) [PMID 32296183]; TAF1 (BIND) [PMID 12808131]; TRIM25 (IntAct) [PMID 23853584]; TTC4 (IntAct/BioGRID) [PMID 32296183].
SNAPC3 interacts with UBE3A (IntAct/BioGRID) [PMID 32296183]; WFS1 (IntAct) [PMID 32814053]; XPO1 (BioGRID) [PMID 26673895]; ZNF620 (IntAct/BioGRID) [PMID 32296183].
SNAPC3 is in a complex with SNAPC1 (CORUM) [PMID 11056176]; SNAPC2 (CORUM) [PMID 11056176]; SNAPC4 (CORUM) [PMID 11056176]; SNAPC5 (CORUM) [PMID 11056176].